Organism: Macaca mulatta
Source: Gene Ontology annotations
Aspect: biological process
Evidence codes: IEA electronic annotation

Genes annotated directly (1):
- FABP3 (fatty acid binding protein 3): involved in, IEA

Further genes annotated to more specific terms (1):
- ACSL5 (acyl-CoA synthetase long chain family member 5)

GO term: positive regulation of long-chain fatty acid import into cell
Any process that activates or increases the frequency, rate or extent of long-chain fatty acid import into a cell.
Identifier: GO:0140214
Parent terms: is a regulation of long-chain fatty acid import into cell; is a positive regulation of fatty acid transport
Regulates: positively regulates long-chain fatty acid import into cell
Child terms with annotated genes: positive regulation of long-chain fatty acid import across plasma membrane (1)
